# GO0005024 transforming growth factor beta activated receptor activity

Organism: Rattus norvegicus
Source: miEAA, miRWalk GO mature

microRNAs (7):
- rno-miR-130a-3p
- rno-miR-290
- rno-miR-30a-5p
- rno-miR-30b-5p
- rno-miR-30c-5p
- rno-miR-30e-5p
- rno-miR-382-5p
